# establishment or maintenance of microtubule cytoskeleton polarity

Organism: Nakaseomyces glabratus CBS 138
Source: Gene Ontology annotations
Aspect: biological process
Evidence codes: IEA electronic annotation

Any cellular process that results in the specification, formation or maintenance of polarized microtubule-based cytoskeletal structures.

Genes annotated directly (2):
- KAR3 (Kar3p): acts upstream of or within, IEA
- CAGL0M07898g: acts upstream of or within, IEA

Identifier: GO:0030951
Parent terms: is a microtubule cytoskeleton organization; is a establishment or maintenance of cytoskeleton polarity
